Relations of Homo sapiens MYO10 in curated interaction databases, through Pathway Commons

MYO10 interacts with ACTA1 (HPRD) [PMID 10984435]; ACTB (IntAct/BioGRID) [PMID 26496610]; ACTR2 (BioGRID) [PMID 36861887]; ADD1 (BioGRID) [PMID 24379415]; ANLN (BioGRID) [PMID 31586073]; ANP32A (BioGRID) [PMID 36861887]; APOBEC3C (BioGRID) [PMID 34133714]; ARF5 (BioGRID) [PMID 36861887]; ARHGDIA (BioGRID) [PMID 36861887]; ARPC1B (BioGRID) [PMID 36861887]; ARPC2 (BioGRID) [PMID 36861887]; ATIC (BioGRID) [PMID 36861887]; BAG2 (BioGRID) [PMID 36861887]; BCAP31 (BioGRID) [PMID 36861887]; BCLAF1 (BioGRID) [PMID 36861887]; BMI1 (IntAct) [PMID 34316702]; BTRC (IntAct/BioGRID) [PMID 28514442, 33961781]; CALM1 (BioGRID/HPRD) [PMID 11278607]; CALM2 (IntAct/BioGRID/HPRD) [PMID 11278607, 18570893]; CALM3 (BioGRID/HPRD) [PMID 11278607]; CALML3 (IntAct/HPRD) [PMID 11278607, 18570893, 25416956]; CALU (BioGRID) [PMID 36861887]; CAMK2D (BioGRID) [PMID 36861887]; CAMK2G (BioGRID) [PMID 36861887]; CAND1 (IntAct/BioGRID) [PMID 21145461].
MYO10 interacts with CAVIN1 (BioGRID) [PMID 36861887]; CCNF (BioGRID) [PMID 36114006]; CDK1 (BioGRID) [PMID 36861887]; CDK9 (BioGRID) [PMID 36861887]; CNOT1 (BioGRID) [PMID 36861887]; COIL (BioGRID) [PMID 36861887]; COTL1 (BioGRID) [PMID 36861887]; CRTAP (BioGRID) [PMID 36861887]; CSRP1 (BioGRID) [PMID 36861887]; CUL2 (BioGRID) [PMID 36861887]; CUL3 (BioGRID) [PMID 35563538]; DCC (IntAct) [PMID 21642953]; DNAJB1 (BioGRID) [PMID 36861887]; DNAJB6 (BioGRID) [PMID 36861887]; DPP6 (BioGRID) [PMID 23912628]; DVL2 (BioGRID) [PMID 34299191]; DYNLL1 (BioGRID/HPRD) [PMID 14760703, 36861887]; DYRK1A (BioGRID) [PMID 30979931]; ECPAS (BioGRID) [PMID 20682791]; EIF4ENIF1 (BioGRID) [PMID 34133714]; ENAH (IntAct) [PMID 15158464]; EZHIP (BioGRID) [PMID 36861887]; FBXO45 (BioGRID) [PMID 36861887]; FBXW11 (IntAct/BioGRID) [PMID 19615732, 25900982]; FSCN1 (IntAct/DIP) [PMID 18599451].
MYO10 interacts with FSHR (IntAct) [PMID 21321230]; FZR1 (BioGRID) [PMID 33306668]; GANAB (BioGRID) [PMID 36861887]; GCN1 (BioGRID) [PMID 36861887]; GOLGA4 (BioGRID) [PMID 36861887]; H2BC18 (BioGRID) [PMID 36861887]; HDAC10 (BioGRID) [PMID 36861887]; HDAC6 (BioGRID) [PMID 35676659]; HSP90B1 (IntAct/BioGRID) [PMID 30021884]; IL17RA (BioGRID) [PMID 36861887]; IL18 (BioGRID) [PMID 36861887]; ITGB1 (BIND) [PMID 15156152]; ITGB3 (BIND) [PMID 15156152]; ITGB5 (BIND/IntAct/HPRD) [PMID 15156152, 21642953]; JPH4 (IntAct/BioGRID) [PMID 28514442, 33961781]; KLHDC3 (BioGRID) [PMID 36861887]; KLHL14 (BioGRID) [PMID 33961781]; KRT74 (BioGRID) [PMID 36861887]; KRT81 (BioGRID) [PMID 36861887]; KRT85 (BioGRID) [PMID 36861887]; MAGEA1 (BioGRID) [PMID 36861887]; MAGEC1 (BioGRID) [PMID 36861887]; MAGED1 (BioGRID) [PMID 36861887]; MAGED4 (BioGRID) [PMID 36861887]; MAGED4B (BioGRID) [PMID 36861887].
MYO10 interacts with MAPRE1 (BioGRID) [PMID 36861887]; MAZ (IntAct) [PMID 11527412]; MIOX (BioGRID) [PMID 33961781]; MT1X (BioGRID) [PMID 36861887]; MYCBP2 (BioGRID) [PMID 36861887]; MYO19 (IntAct/BioGRID) [PMID 26496610]; NASP (BioGRID) [PMID 36861887]; NIPSNAP1 (BioGRID) [PMID 36861887]; NNMT (BioGRID) [PMID 36861887]; NOLC1 (BioGRID) [PMID 36861887]; OSBPL10 (BioGRID) [PMID 36861887]; PAN2 (BioGRID) [PMID 23398456]; PARD6B (IntAct/BioGRID) [PMID 26496610]; PAWR (BioGRID) [PMID 36861887]; PBXIP1 (BioGRID) [PMID 33961781]; PELI2 (BioGRID) [PMID 34674267]; PIK3C2A (BioGRID) [PMID 36861887]; PJA1 (BioGRID) [PMID 36861887]; PJA2 (BioGRID) [PMID 36861887]; PKN3 (IntAct/BioGRID) [PMID 32707033]; PLA2G10 (IntAct/HPRD) [PMID 16169070]; PLIN3 (BioGRID) [PMID 36861887]; PLOD1 (BioGRID) [PMID 36861887]; PPA1 (BioGRID) [PMID 36861887]; PPP2CA (BioGRID) [PMID 36861887].
MYO10 interacts with PPP6C (BioGRID) [PMID 36861887]; PPP6R3 (BioGRID) [PMID 36861887]; PRKCI (IntAct/BioGRID) [PMID 14676191]; PRKD2 (BioGRID) [PMID 30652415]; PRPS2 (BioGRID) [PMID 36861887]; PSMD12 (BioGRID) [PMID 36861887]; PSMD13 (BioGRID) [PMID 36861887]; PSMD4 (BioGRID) [PMID 36861887]; PSMD8 (BioGRID) [PMID 36861887]; PYCR1 (BioGRID) [PMID 36861887]; RAC3 (BioGRID) [PMID 36861887]; RAE1 (BioGRID) [PMID 36861887]; RANGAP1 (BioGRID) [PMID 36861887]; RAPH1 (BioGRID) [PMID 36861887]; RASAL2 (BioGRID) [PMID 36861887]; RBBP4 (BioGRID) [PMID 36861887]; RDX (BioGRID) [PMID 36861887]; RNH1 (BioGRID) [PMID 36861887]; SACS (BioGRID) [PMID 36861887]; SEC16A (BioGRID) [PMID 36861887]; SEC31A (BioGRID) [PMID 36861887]; SPRYD3 (BioGRID) [PMID 36861887]; TERF2 (BioGRID) [PMID 20811636]; TES (BioGRID) [PMID 28378594]; THRAP3 (BioGRID) [PMID 36861887].
MYO10 interacts with TOP3B (BioGRID) [PMID 35748872]; TRAF2 (BioGRID) [PMID 36861887]; TRIM25 (BioGRID) [PMID 29117863]; TRIM67 (BioGRID) [PMID 36215168]; TRIO (IntAct/BioGRID) [PMID 34914033, 36861887]; TRMT10C (BioGRID) [PMID 36861887]; TUBA1A (IntAct) [PMID 21642953]; TUBA4A (BioGRID) [PMID 36861887]; TUBB2A (BioGRID) [PMID 36861887]; TUBB2B (IntAct) [PMID 21642953]; UBR4 (BioGRID) [PMID 36861887]; UGP2 (BioGRID) [PMID 36861887]; USP7 (BioGRID) [PMID 36861887]; USP9X (BioGRID) [PMID 36861887]; VASP (IntAct) [PMID 15158464]; VIRMA (BioGRID) [PMID 29507755]; XPO1 (BioGRID) [PMID 26673895]; ZCCHC10 (BioGRID) [PMID 33961781].